Organism: Mus musculus
Source: miEAA, GO Annotations indirect mature

microRNAs (3):
- mmu-miR-150-5p
- mmu-miR-654-3p
- mmu-miR-9-5p

microRNA set: cellular response to organonitrogen compound (GO:0071417)
